# PMC8967035-pone.0262378.s009.xlsx-50 nM Ful up-T47D

Organism: Homo sapiens
Source: Enrichr library Rummagene signatures
Set type: gene sets mined from supplementary tables of open-access papers
Resource: https://rummagene.com/

Labelled up (1093):
UBE3A, SMIM15, DNMBP, PAPOLG, ANKRD42, FYRD1, MED27, GPRC5B, TAF3, PET117, MINDY2, ACVR1C, TIPIN, ELOVL7, RAD54B, SECISBP2L, IGSF9B, CHIC2, PMP22, ANKRA2, HBEGF, LOXL1, SAMD8, TEX15, GINS3,
WASHC2C, ODF2L, BICD1, ZNF770, NECAP2, WNT3, EFCAB12, CGGBP1, UBE2D1, CBLN1, CHAMP1, JRKL, PTCHD1, PDXP, GNE, ZNF618, GOLT1B, ZDHHC17, JAG1, AKAP6, ABHD13, EXOC8, CEP97, FAM91A1, SPART,
ULBP1, THEMIS2, OTUD6B, POU4F3, BPGM, CASP8AP2, IFIT1B, ONECUT1, PPP1R3C, MEI4, TAF1A, ILDR1, LIN9, BBS10, CCDC15, FANCM, ZNF490, DTWD1, KDM4E, PCDHB7, GRPEL2, NPAS2, RANBP6, TEX30, PRDM4,
HEATR6, FAM222A, TMTC3, SLC10A7, TLR6, POM121, RAPGEF6, DSEL, TDG, AKAP11, RUNDC3B, SGCB, PDP1, TTLL11, CEP19, DPYSL3, PTER, GRK5, BSN, SUSD5, CHIC1, PCDHB8, GLCE, YY1AP1, LRIF1,
HSD17B11, OTUD7B, CEP120, DMTF1, ARMCX1, B3GLCT, CLDND1, PCDHGB2, HHEX, MTBP, FRMD5, CFAP20, SOBP, ZNF45, CHST12, SLF1, PCDHB1, KLHL8, KDSR, DDHD1, ASTE1, PYGO1, COQ10A, SRSF4, ZKSCAN8,
PABIR1, ANTXR2, TMEM170B, ENOX2, TTBK2, WDR19, AMPD3, TTPAL, INSR, PCDHB6, KATNBL1, PIWIL2, LIN7C, HMGCR, SNRK, AMMECR1, PARG, NEDD1, TFCP2L1, ELAVL2, ADPRM, WDR17, ATAD2, ZC3H12C, LYSMD4,
DEPDC1, ZNF318, PCDHGA6, ZCCHC14, AGO1, EFNB1, ZBTB6, CEP350, GFPT1, WDR7, LSM6, OXNAD1, ELOVL4, ASB3, SPEF1, ABHD10, CCNE2, TMCC2, UBE2W, ANKRD65, CCDC59, ARHGAP42, NUP133, RAB40B, MED12L,
CDK5R1, CEP85L, ARL4C, PCDH18, MAPK8, FBXO43, ABL2, CCNJ, STAMBPL1, DENND5B, EIF2AK3, GIT2, RPRM, RAB40AL, KLHL15, SGO1, EIF2AK2, SHPRH, NOVA1, HAUS6, ZNF484, ZNF483, ACVR2A, KLF5, MIER3,
KDM4F, SGTB, GTF2H2C_2, LACC1, MMGT1, LRRIQ1, RGP1, SLC36A1, GPR27, TAF2, ABRAXAS2, PPWD1, ZNF23, PCDHB2, PAQR3, ASPNAT, RNF166, LRGUK, RPS6KL1, EHD3, ARHGEF7, DLL4, PCDHB3, GSC, ZNF90,
GID4, FZD8, GAD1, TMEM161B, PCDHA5, RBM22, FAM221A, PEX2, IL10RA, SIRT1, MED1, ASB6, UTP15, ENPP5, PCDHGA4, TIRAP, ANKEF1, BEX4, SPICE1, RBSN, POLB, GPAM, TMF1, EXOSC9, CDON,
KBTBD11, PAX6, LONRF1, FZD9, KCNN2, TSC22D2, OSBPL11, NLGN4Y, ING3, EAF1, GOSR1, TRPM6, ZFHX4, EOGT, ULBP2, GPR156, ATP10D, DEPDC7, FNDC3A, LIX1L, RUBCN, BLOC1S5, MKRN2OS, ACSL6, GOLPH3L,
RFK, MFAP3L, WASHC2A, LRRIQ3, LNPK, LYPD8, FANCB, RPS6KA2, ZNF507, JMY, AUH, PPM1E, DOLPP1, FBXO10, KIF3A, DYRK3, MCM9, SESTD1, RASGRP1, SLC26A2, NKD1, SLC35D1, RAB3A, DCLRE1B, TAF4B,
ZNF697, SNPH, NAPG, ZNF420, IFI27L2, EAF2, TRAK2, SH3BGRL2, TENT5A, BTBD10, AP4E1, CDH19, HYCC2, TBPL1, KIAA1958, PTPDC1, SNRNP48, RIC8B, PCDHGB1, PLAG1, TUBGCP3, IKZF5, MTRF1, TMED7-TICAM2, EPC2,
MTMR6, KIDINS220, SMN2, DISP1, RIMS4, PRKY, GPR161, BTN2A1, AMBRA1, SLF2, KLF15, GCNT1, PDZD8, PCDHA11, SLC2A12, HOXB6, BBS7, SLC23A2, CCDC82, ZNF830, HELB, RAB11FIP2, KLHDC1, PCDHGA1, ASAH2,
SH2B3, HYDIN, TATDN3, ATP6V0A2, HLA-DMB, LMBRD2, TCEAL9, ARMCX5, TMEM184C, CEP162, ZNF670, NRDE2, FKRP, INTS14, ALG10, MOB1B, AGGF1, RDH12, SPRY2, STXBP1, ULK2, USP49, CPLANE1, AKAP12, CDC14B,
DZANK1, PODXL, SLC4A1AP, NPTX1, PLEKHM3, LPCAT2, KLHL20, CYP2U1, WDCP, UHMK1, LYSMD1, POMGNT2, SIKE1, ARL5B, ZNF221, POLK, PRPF18, LYSMD3, AFF4, NEIL3, AASDH, RAB21, TUBD1, CAND2, TLR1,
ZNF287, PACC1, NAP1L2, SPDL1, EXO1, ISY1, SRRD, CSGALNACT2, SENP2, TOR1AIP1, PELI1, RIPPLY3, RMC1, ERCC4, MEX3B, ZNF716, PJA1, TMEM263, TGDS, HMGXB4, CDC40, TMOD2, TIMM23B, PGM2L1, TBC1D22B,
TMED7, ALG10B, ZGRF1, IFIT1, ZNF711, APC, RASSF8, RAB40A, DTWD2, STX11, KCTD12, GPALPP1, SMAD5, RNF20, TRAFD1, PMAIP1, SKA1, TTI2, STOX1, RHEBL1, FOXD3, RBM48, MPHOSPH9, CTSO, RNF6,
HERC3, N4BP2L1, OTX1, TMED8, FAM184A, PTPN9, SYNM, ZNF746, DENND6A, LEMD3, PWWP2A, PSMC3IP, RPGR, ADAMTS19, CHURC1-FNTB, C2CD5, INTS15, ZNF426, VPS53, CREBBP, CLCN5, RGL1, ZNF722, PIGA, FYN,
LAMC3, LCLAT1, FAM76B, GPRASP2, CTH, CHST10, SMN1, KDM4D, EIF5A2, STK38L, WDR47, ACTRT3, OBI1, CNEP1R1, FBXO45, RGS9, SLC12A6, ZNF284, KLHL2, TANGO6, LRRC57, OSTM1, TBC1D31, IMMP1L, EPDR1,
ASB7, ZSCAN12, CFHR2, PRDM10, SCN4A, SPARC, FBXO28, NFATC3, CHRNB2, SLC60A1, ADAP2, CDKL5, HMG20A, ZFP37, MBIP, ABCG2, INSM2, CACHD1, HCFC2, INPP4A, CLSPN, FMNL2, TAF13, LYPD6, FAM174A,
STAM, RTTN, KRR1, RANBP2, DDX59, ZSWIM3, TNKS, KLHL11, LRP6, POM121C, CEP83, ZXDB, SHROOM1, FOXI3, LRRC8C, GMCL2, RAG1, BTN2A2, KAT6A, SPTY2D1, CHUK, CDC37L1, PRXL2C, ZNF518A, ZNF365,
ULBP3, TLL2, MASTL, KRT222, MYNN, TULP3, ESCO2, LIN52, KLHL9, FAM222B, DNAJC12, LIPT2, EID2B, SLC45A4, PGBD1, TBP, ARMC1, LMO2, ESF1, SPINDOC, TNFAIP3, PAXIP1, RAB23, PDK4, KCNJ15,
TVP23B, RNF144A, SLC9B2, CCDC77, BOD1L1, ZNF569, ETAA1, MAP2K6, POLR3G, ATL2, PLK4, BBS5, DHX35, SHQ1, SAXO6, ZMYM1, BTN2A3P, TXNRD3, TRIM21, KATNAL1, SLCO5A1, VPS37A, SLC25A4, MITF, YOD1,
PPP1R8, CCDC28A, ZNF506, HSPA2, ZNF117, METTL14, ARG2, ODAD2, AASS, OSBPL8, MTFMT, NLGN4X, SLC16A1, HAS3, OLFML2B, POMK, ZCCHC9, NSUN3, DBR1, YIPF5, ANO3, RNF8, LIG4, EFCAB7, RBBP5,
GTF2H2C, ZNF25, LCA5, IFI27, IQCC, DPP8, ZNF735, DNA2, ZCCHC7, RGS2, KIF3C, HACE1, POLR3F, ENDOD1, HSF2, PCNX4, CHST7, TTC33, PTAR1, PDE12, DUSP18, PRKACB, NCOA7, ZC3HC1, INTS2,
POC5, TBCCD1, MED13, ZSCAN26, CENPQ, RFX7, GPR75-ASB3, MON1B, ARL6IP6, ZNF280B, MAP4K5, IL20RB, NKX3-1, KIAA1143, ZXDA, IFNGR1, TSHZ1, MAFG, CES3, SMC5, FAM78A, SMIM13, EVC, SLC9A9, PCDHGA2,
PCDHB12, GDPD1, TLL1, TRUB1, RELT, DCP1A, AREL1, CTTNBP2NL, CCNT1, CCDC121, SIMC1, USP45, RNASEL, ARHGEF25, PTGER2, PKD2, KIF5B, PPTC7, TMEM170A, TRANK1, RC3H2, XK, SELL, SLC25A44, ZNF335,
ARL5A, SLC30A6, ZNF595, HPSE, SPRTN, ADO, ZNF729, LSM11, EXOG, ZNF451, ERCC6L2, CENPC, TRIB2, SCAI, GNG7, POM121B, CWC22, CLDN12, OTUD1, NR4A3, HAND1, F2RL1, KBTBD7, FOXD1, PKN2,
B4GALT6, UTP20, REEP2, PLPP6, ZNF732, PDCD7, MSANTD4, E2F7, FASTKD1, ENPP4, PCDH20, CSTF2T, MCM10, TRIM2, FGFR1OP2, TMEM171, ZNF679, IFIT2, TMEM39A, FIGNL1, SPRY4, HAUS3, MMS22L, MBD5, BUD13,
ZNF267, SLU7, LIFR, IFI27L1, RPIA, RB1CC1, ZNF280C, HSPA1A, ZIC3, F3, ZNF728, RNGTT, PSTK, GCH1, GTF3C3, CCDC136, PACRGL, MERTK, HMGCLL1, MKS1, SACS, CAMSAP2, ARL6, PCDHGB5, ACSL4,
IL17RD, TVP23C-CDRT4, CRISPLD1, ZNF354C, SENP5, MATCAP2, RAD54L2, CAAP1, TAOK1, ZNF880, CCDC126, KLHL42, ARID4A, EIF1B, TIMM23, SKP2, ZNF322, NETO2, CDC5L, ARL13B, WDR36, HSPA1B, SLC22A16, LRRC58, PTCH2,
CDK20, MFHAS1, ARHGAP26, ZDBF2, KDM4A, DGKE, MAPRE2, HERPUD2, TRA2A, ATXN7, ZNF726, MAP3K2, SNIP1, MDGA2, ZBTB43, CCSAP, YPEL1, GJA3, SNX16, ZBTB49, PCDHB11, SEC24A, NSL1, TMEFF1, NATD1,
DDN, ERCC6, TBC1D13, ZFYVE27, SOCS7, CHRM3, HSD17B7, CFHR1, TGS1, GPR176, ZNF646, CRLF3, MAGEE1, PHF20L1, TMEM209, MOSPD2, SCN9A, ZUP1, THUMPD1, FRS3, SIRAL1, NSMCE3, SLC15A2, TRIM23, SMARCAD1,
RAD17, SLC41A1, CCP110, DNAJC27, ZBTB11, SHOX2, RRAGD, CSRNP2, ZNF382, ANAPC10, RBAK, MAML1, GON4L, DCLRE1A, IMPA1, COQ10B, CUL5, OTUB2, ENTPD7, OTULIN, EML5, ARMCX5-GPRASP2, CFAP97, TMEM68, MRPL44,
ATCAY, SAMTOR, GTPBP10, RNF2, F2R, ATAD5, BORA, RAB8B, KIF3B, AP1S3, LMTK2, CNOT8, USP30, SAMD9L, DCUN1D3, CDC23, GABPA, TRAM1L1, SDE2, ZBTB41, MANEA, ZNF486, SCML2, FAM124A, HSPA13,
ISY1-RAB43, ADAT1, CCDC174, POLR1F, TVP23C, ROPN1L, OXGR1, PCDHB4, CNOT3, PCDHA2, SLC35A5, APPBP2, R3HCC1, CSPG5, FBXO21, RRP1B, INTS7, FBXL3, STX16, LRP12, MTF2, PCDHGA7, AGFG2, ARHGAP28, SRSF6,
DND1, FICD, NEXMIF, TRIM68, FBXW7, NHLRC2, CHMP1B, ZNF708, PPP2R1B, YPEL2, NAF1, PLAUR, SYNRG, PRKX, KBTBD8, MAPKBP1, RBM11, GTF2H3, TMEM74, UBN2, TLR3, MAP9, PCDHB13, GPATCH11, MSX1,
GTF2H2, FBXO33, SMG8, CHAC2, MTX3, ZSCAN25, TYW3, ZC2HC1A, PTPRE, DOP1A, EDRF1, INSIG2, TMEM128, MSANTD3-TMEFF1, HIRA, GLIPR1L2, SERPINI1, TMEM216, CCDC138, RIMOC1, TRMT11, SAV1, RLN2, ATP2A1, MINPP1,
FNTB, GMCL1, ZCCHC4, ZNF445, EML6, CDC14C, SLC67A2, GPATCH2, RAB2B, SLC60A2, MFAP3, SLC22A15, TENT4A, RICTOR, TTC5, KIF14, DUSP11, BMAL2, AKAP5, BTAF1, YARS2, USP42, ETS2, ST3GAL3, ARRDC4,
ODAD4, ZSCAN20, CEP44, SP4, BRPF1, ZBTB39, METTL4, DNAJC24, RIPK1, USP37, ERCC3, CD83, ALS2, RPS6KB1, POGLUT2, ZNF136, SLC35B4, RMDN2, SIPA1L2, FNIP2, TAGLN3, RSPH4A, PDCL, MXD1, CEP170,
KHDRBS3, RLN1, NKIRAS1, SPIN4, GTPBP8, ZNF718, LAMA2, EPHB1, PGF, QSOX2, ELOVL3, AMACR, ANKRD46, KCNN3, MPZL3, ZRANB1, PGBD2, ZSWIM5, HELZ2, GTF2B, CSNK1G1, KIAA0825, THAP1, CCDC88A, ZNF124,
ONECUT2, AGMO, NLRC5, INPP5E, RCBTB1, SFXN1, NTS, POLR3A, RNF111, ZFP82, POU3F2, EGR1, CA13, ANKRD40, TPST1, TUBGCP5, TNFRSF9, ISL2, TENT4B, SH3PXD2B, NUP50, SORBS1, SNAPC1, RPRD1B, GJC1,
SEC24D, TRAF6, AKR1E2, PCDHA4, TJAP1, ZNF268, ZDHHC13, ABT1, IRS2, PTS, ATXN1L, DBT, PLK5, RIOK1, CROT, SMCO4, FAM169A, MED30

Study: PMC8967035
